Organism: Dictyostelium discoideum
Source: Gene Ontology annotations
Aspect: molecular function
Evidence codes: IBA biological aspect of ancestor; IEA electronic annotation

Genes annotated directly (1):
- DDB_G0291145 (hypothetical protein): enables, IEA; IBA

GO term: peptide-methionine (R)-S-oxide reductase activity
Catalysis of the reaction: L-methionyl-[protein] + [thioredoxin]-disulfide + H2O = L-methionyl-(R)-S-oxide-[protein] + [thioredoxin]-dithiol.
Identifier: GO:0033743
Synonyms: protein-methionine-R-oxide reductase activity
Parent terms: is a oxidoreductase activity, acting on a sulfur group of donors, disulfide as acceptor; is a catalytic activity, acting on a protein
